# NADP phosphatase activity

Organism: Bos taurus
Source: Gene Ontology annotations
Aspect: molecular function
Evidence codes: IEA electronic annotation

Catalysis of the reaction: H2O + NADP+ = NAD+ + phosphate.

Genes annotated directly (1):
- NOCT (nocturnin): enables, IEA

Identifier: GO:0019178
Parent terms: is a phosphatase activity
